Organism: Mus musculus
Source: Enrichr library MGI Mammalian Phenotype Level 4 2024
Set type: genes associated with a phenotype
Resource: http://www.informatics.jax.org/

Genes (189):
Tmem209, Mapk14, Cdkn1c, Hmgcl, Dpm1, Ncoa6, Mab21l2, Setd5, Cirsr, Jun, Crkl, Snx13, Rock2, Fgfr2, Lifr, Jak3, Bap1, Vcan, Zwilch, Anapc15, Tex19.1, Rad23b, Tbx1, Arid3a, Adcy9,
Cand1, Tle3, Rspo3, Chtop, Tcf21, Cacna2d2, Wdfy3, Egfr, Pten, Psph, Sucla2, Chrnd, Pdcd7, Dsp, Myh9, Lpar3, Ago2, Pax6, Gjb3, Pitrm1, Rab21, Ss18, Pigl, S100a16, Pgap2,
Fgfr1op2, Fgd5, Vps33b, H13, Adamts1, Socs3, Fosl1, Lox, Epor, Hsd17b2, Fzr1, Arid1a, Fah, Traf2, Ddx39a, Itgb1, Itgb8, Eng, Fkbp4, Hand1, Cited1, Fgg, Supt3, Gnptab, Rtel1,
Zfp36l1, Kirrel1, Tgds, Dnajc8, Gne, Pth1r, Arnt, Cnot4, Ebf1, Ccdc186, Sptan1, Rpgrip1l, Smad1, Hgf, Csde1, Arhgap28, Fubp1, Tfeb, Erf, Hmox1, Arhgef7, Akt1, Pigf, WASHC2A, Bcas3,
Mecr, Exoc3l2, Rictor, Itga4, Egln1, Eef1d, Mpi, Tbx20, Kifbp, Ncor2, Epo, Apela, Mllt10, Mlst8, Myc, Nf2, Dnmt3b, Nmnat2, Nrbp1, Med23, Ccn1, Birc6, Nadk2, Ncoa2, Ryk,
Atr, Map2k1, Ube2l3, Cfap276, Fryl, Slit2, Pkd1, Camsap3, Wrap53, Sfmbt2, Slc12a5, Hacd1, Ssr1, Raf1, Stim1, Ada, Fhod3, Vangl2, Gpatch1, Bbs1, Cert1, Aff4, Ccbe1, Lama5, Itgav,
Grhl2, Braf, Spint1, Prdm1, Cxcr4, Mecp2, Tgfbr3, Pparg, Pgp, Rxra, Stag1, Maf, Wnt2, Cacna1c, Ldoc1, Notch2, Colgalt1, Ssr3, Comt, Cdh1, Rb1cc1, Crb2, Fbxw8, Dhcr7, Esrrb,
Adm, Vps4b, Adamts6, Nog, Ror2, Krt8, Tph2, Cxadr, Six1, Col27a1, Cox7c, Top2b, Coq4, Stox1

Gene set: Abnormal Placenta Morphology MP:0001711
